Disease: complex cortical dysplasia with other brain malformations 9
Species: Caenorhabditis elegans
Database: Alliance of Genome Resources disease annotations
Description: A complex cortical dysplasia with other brain malformations characterized by profoundly impaired motor and cognitive development apparent from early infancy that has material basis in homozygous mutation in the CTNNA2 gene on chromosome 2p12.
Identifier: DOID:0061138
Synonyms: CDCBM9
Parent terms: is a autosomal recessive disease; is a complex cortical dysplasia with other brain malformations
Evidence codes: IEA electronic annotation

Associated genes (1):
- hmp-1 (Alpha-catenin-like protein hmp-1;Vinculin): implicated via orthology, IEA based on CTNNA2 (Hsa)
